Organism: Homo sapiens
Source: Harmonizome dataset GAD Gene-Disease Associations
Set type: disease
Association: gene-disease associations curated from genetic association studies
Measurement: genetic association by data aggregation from genome-wide association and other genetic association studies

Genes (20):
- BRAF (B-Raf proto-oncogene, serine/threonine kinase)
- ERCC2 (ERCC excision repair 2, TFIIH core complex helicase subunit)
- FOXE1 (forkhead box E1)
- GFRA1 (GDNF family receptor alpha 1)
- GFRA2 (GDNF family receptor alpha 2)
- GFRA3 (GDNF family receptor alpha 3)
- HRAS (HRas proto-oncogene, GTPase)
- HSD3B2 (hydroxy-delta-5-steroid dehydrogenase, 3 beta- and steroid delta-isomerase 2)
- NKX2-1 (NK2 homeobox 1)
- PIK3CA (phosphatidylinositol-4,5-bisphosphate 3-kinase catalytic subunit alpha)
- PTPRJ (protein tyrosine phosphatase receptor type J)
- RET (ret proto-oncogene)
- SDHB (succinate dehydrogenase complex iron sulfur subunit B)
- SDHC (succinate dehydrogenase complex subunit C)
- SDHD (succinate dehydrogenase complex subunit D)
- SEL1L (SEL1L adaptor subunit of SYVN1 ubiquitin ligase)
- TG (thyroglobulin)
- THRA (thyroid hormone receptor alpha)
- TSHR (thyroid stimulating hormone receptor)
- XRCC1 (X-ray repair cross complementing 1)

Gene set: thyroid cancer
An endocrine gland cancer located_in the thryoid gland located in the neck below the thyroid cartilage. (Human Disease Ontology, DOID_1781)
